Phenotype: increased protein aggregate level
Species: Schizosaccharomyces pombe
Database: PomBase single-locus phenotype annotations
Description: A phenotype in which the amount of protein present as aggregates of misfolded protein is greater than normal.
Identifier: FYPO:0008358
Parent terms: is a increased protein level
Child terms with annotated genes: increased cellular protein aggregate level (12)

Genes whose perturbation gives this phenotype (1):
- tbf1 (DNA-binding factor Trf1): tbf1-T104A (amino_acid_mutation, Not assayed or wild type, Other) PMID:38677290; tbf1-S100A (amino_acid_mutation, Not assayed or wild type, Other) PMID:38677290

Further genes annotated to more specific terms (12):
- ssa1 (heat shock protein Ssa1)
- ump1 (proteasome maturation factor Ump1)
- nas6 (gankyrin)
- pfd2 (prefoldin subunit 2)
- dcr1 (dicer)
- hsp104 (heat shock protein Hsp104)
- ctr4 (Cu(2+) transporter complex subunit Ctr4)
- pfd5 (prefoldin subunit 5)
- pfd6 (prefoldin subunit 6)
- pfd4 (prefoldin subunit 4)
- pfd3 (prefoldin subunit Pfd3)
- pfd1 (prefoldin subunit 1)
